Organism: Homo sapiens
Source: Harmonizome dataset HMDB Metabolites of Enzymes
Set type: metabolite
Association: protein-metabolite associations by manual literature curation
Measurement: association by literature curation

Genes (34):
- APOA1 (apolipoprotein A1)
- APOA4 (apolipoprotein A4)
- APOA5 (apolipoprotein A5)
- APOB (apolipoprotein B)
- APOC3 (apolipoprotein C3)
- APOE (apolipoprotein E)
- CD36 (CD36 molecule (CD36 blood group))
- CEL (carboxyl ester lipase)
- CES1 (carboxylesterase 1)
- CETP (cholesteryl ester transfer protein)
- CPT1A (carnitine palmitoyltransferase 1A)
- CPT1B (carnitine palmitoyltransferase 1B)
- CPT2 (carnitine palmitoyltransferase 2)
- DGAT1 (diacylglycerol O-acyltransferase 1)
- DGAT2 (diacylglycerol O-acyltransferase 2)
- LIPA (lipase A, lysosomal acid type)
- LIPC (lipase C, hepatic type)
- LIPE (lipase E, hormone sensitive type)
- LIPF (lipase F, gastric type)
- LIPG (lipase G, endothelial type)
- LPL (lipoprotein lipase)
- MGLL (monoglyceride lipase)
- MOGAT1 (monoacylglycerol O-acyltransferase 1)
- MOGAT2 (monoacylglycerol O-acyltransferase 2)
- MOGAT3 (monoacylglycerol O-acyltransferase 3)
- MTTP (microsomal triglyceride transfer protein)
- P4HB (prolyl 4-hydroxylase subunit beta)
- PLB1 (phospholipase B1)
- PNLIP (pancreatic lipase)
- PNLIPRP1 (pancreatic lipase related protein 1)
- PNLIPRP2 (pancreatic lipase related protein 2 (gene/pseudogene))
- PNPLA3 (patatin like domain 3, 1-acylglycerol-3-phosphate O-acyltransferase)
- PNPLA4 (patatin like domain 4, phospholipase and triacylglycerol lipase)
- SLC27A1 (solute carrier family 27 member 1)

Gene list: TG(14:1(9Z)/20:2n6/o-18:0)
Link: http://www.hmdb.ca/metabolites/HMDB48137
